Relations of Homo sapiens POLB in curated interaction databases, through Pathway Commons

POLB interacts with A1BG (BIND) [PMID 15260972]; APEX1 (IntAct/BioGRID/HPRD) [PMID 9207062, 17803946, 28986522]; APLF (IntAct/BioGRID) [PMID 26186194, 28514442, 33961781]; APTX (IntAct/BioGRID) [PMID 26186194, 28514442, 33961781]; BCKDHA (IntAct/BioGRID) [PMID 26186194, 28514442, 33961781]; BCKDHB (IntAct/BioGRID) [PMID 26186194, 28514442, 33961781]; BRCA1 (BioGRID) [PMID 23826138]; BRD3 (BioGRID) [PMID 30554943]; BRD4 (BioGRID) [PMID 30554943]; CALM1 (BioGRID) [PMID 35271311]; CALM2 (BioGRID) [PMID 35271311]; CALM3 (BioGRID) [PMID 35271311]; CETN2 (BioGRID) [PMID 26186194, 33961781]; CLIC1 (BioGRID) [PMID 35831314]; CRBN (BioGRID) [PMID 24292625]; DNMT3B (BioGRID) [PMID 31963223]; EMC2 (IntAct/BioGRID) [PMID 26496610]; EMX2 (BioGRID) [PMID 33961781]; EP300 (BioGRID) [PMID 12453427]; H2AC11 (IntAct/BioGRID) [PMID 26186194, 28514442, 33961781]; H2AC13 (IntAct/BioGRID) [PMID 26186194, 28514442, 33961781]; H2AC15 (IntAct/BioGRID) [PMID 26186194, 28514442, 33961781]; H2AC16 (IntAct/BioGRID) [PMID 26186194, 28514442, 33961781]; H2AC17 (IntAct/BioGRID) [PMID 26186194, 28514442, 33961781]; H2AC21 (IntAct/BioGRID) [PMID 26186194, 28514442].
POLB interacts with H2BC10 (IntAct/BioGRID) [PMID 25281560]; H2BC21 (BioGRID) [PMID 35271311]; H2BC4 (IntAct/BioGRID) [PMID 25281560]; H2BC6 (IntAct/BioGRID) [PMID 25281560]; H2BC7 (IntAct/BioGRID) [PMID 25281560]; H2BC8 (IntAct/BioGRID) [PMID 25281560]; H4C1 (BioGRID) [PMID 30804502]; H4C11 (BioGRID) [PMID 30804502]; H4C12 (BioGRID) [PMID 30804502]; H4C13 (BioGRID) [PMID 30804502]; H4C14 (BioGRID) [PMID 30804502]; H4C15 (BioGRID) [PMID 30804502]; H4C16 (BioGRID) [PMID 30804502]; H4C2 (BioGRID) [PMID 30804502]; H4C3 (BioGRID) [PMID 30804502]; H4C4 (BioGRID) [PMID 30804502]; H4C5 (BioGRID) [PMID 30804502]; H4C6 (BioGRID) [PMID 30804502]; H4C8 (BioGRID) [PMID 30804502]; H4C9 (BioGRID) [PMID 30804502]; HMGA1 (BioGRID) [PMID 35271311]; HMGB1 (IntAct) [PMID 17803946]; HMGN5 (BioGRID) [PMID 35271311]; HNF4A (BIND) [PMID 14988562]; HSD17B7 (IntAct/BioGRID) [PMID 26186194, 28514442, 33961781].
POLB interacts with HUS1 (BioGRID/HPRD) [PMID 15314187]; HUWE1 (BioGRID) [PMID 19713937]; KAT7 (IntAct/BioGRID/HPRD) [PMID 16169070]; LIG3 (IntAct/BioGRID) [PMID 26186194, 28514442, 33961781, 35831314]; MMGT1 (IntAct/BioGRID) [PMID 26496610]; NCAPG (BioGRID) [PMID 16543152]; NEIL1 (BIND/BioGRID) [PMID 15260972]; NUCKS1 (BioGRID) [PMID 35271311]; NUMA1 (BioGRID) [PMID 35271311]; NUPR1 (BioGRID) [PMID 32780723]; PARP1 (IntAct/BioGRID) [PMID 20302655, 20303835, 26186194, 28514442, 35271311]; PARP2 (IntAct/BioGRID) [PMID 26186194, 28514442, 33961781]; PCNA (BIND/BioGRID/HPRD) [PMID 12063248, 14988403, 25184665]; PNKP (IntAct/BioGRID) [PMID 11163244, 26186194, 28514442, 33961781]; PRKCA (HPRD) [PMID 2040602]; RAD1 (BioGRID/HPRD) [PMID 15314187]; RAD9A (BioGRID/HPRD) [PMID 15314187]; RBPJ (BioGRID) [PMID 36129980]; SNCA (BioGRID) [PMID 36634849]; SNF8 (BioGRID) [PMID 35831314]; SRPK2 (IntAct/BioGRID) [PMID 23602568]; SSRP1 (IntAct/BioGRID) [PMID 26186194, 28514442, 35271311]; STUB1 (BioGRID) [PMID 19713937]; SUPT16H (IntAct/BioGRID) [PMID 26186194, 28514442, 33961781]; TAF1D (IntAct/BioGRID/HPRD) [PMID 15520167].
POLB interacts with TDP1 (IntAct/BioGRID) [PMID 26186194, 28514442, 33961781, 35271311]; TLE1 (IntAct/BioGRID/HPRD) [PMID 16169070]; TOP1 (BioGRID) [PMID 35271311]; TPP2 (IntAct/BioGRID) [PMID 25416956, 25910212, 31515488]; UHRF2 (BioGRID) [PMID 34111398]; UNG (BioGRID) [PMID 10629618]; USP47 (BioGRID) [PMID 33397955]; WFS1 (IntAct) [PMID 32814053]; WRN (BioGRID) [PMID 17173071]; XPC (IntAct/BioGRID) [PMID 26186194, 28514442, 33961781]; XRCC1 (IntAct/BioGRID/HPRD) [PMID 8978692, 11467963, 11909950, 15107487, 15367657, 15520167 and 7 more]; XRCC3 (IntAct/BioGRID) [PMID 26496610]; ZRANB1 (BioGRID) [PMID 35944360].
POLB is in a complex with APLF (IntAct) [PMID 14681455, 21652643, 33087283, 34339737]; APTX (IntAct) [PMID 14681455, 21652643, 33087283, 34339737]; HUS1 (CORUM) [PMID 15314187]; LIG3 (IntAct/CORUM) [PMID 11163244, 14681455, 15260972, 16982218, 21652643, 33087283 and 1 more]; NEIL1 (CORUM) [PMID 15260972]; NEIL2 (CORUM) [PMID 16982218]; PDXK (CORUM) [PMID 15260972, 16982218]; PNKP (IntAct/CORUM) [PMID 11163244, 14681455, 21652643, 33087283, 34339737]; RAD1 (CORUM) [PMID 15314187]; RAD9A (CORUM) [PMID 15314187]; TDP1 (IntAct) [PMID 14681455, 21652643, 33087283, 34339737]; XRCC1 (IntAct/CORUM) [PMID 11163244, 14681455, 15260972, 16982218, 21652643, 33087283 and 1 more].